Organism: Rattus norvegicus
Source: Gene Ontology annotations
Aspect: cellular component
Evidence codes: IBA biological aspect of ancestor; IEA electronic annotation

Genes annotated directly (4):
- Arid1a (AT-rich interaction domain 1A): part of, IEA
- Arid1b (AT-rich interaction domain 1B): part of, IEA
- Arid2 (AT-rich interaction domain 2): part of, IBA
- Smarcb1 (SWI/SNF related BAF chromatin remodeling complex subunit B1): part of, IBA

GO term: brahma complex
A SWI/SNF-type complex that contains 8 to 14 proteins, including both conserved (core) and nonconserved components; contains the ATPase product of the Drosophila brm (brahma) or mammalian SMARCA2/BAF190B/BRM gene, or an ortholog thereof.
Identifier: GO:0035060
Synonyms: BRM complex
Parent terms: is a SWI/SNF superfamily-type complex
